Organism: Homo sapiens
Source: Enrichr library Rummagene signatures
Set type: gene sets mined from supplementary tables of open-access papers
Resource: https://rummagene.com/

Labelled up (494):
GJD3, SAA1, STEAP3, LHB, TYMS, RSAD2, ASB15, SULT1A1, C1QL4, GDF15, UGT2B17, TNFSF9, TRIM49C, PPP1R17, DSC3, LBP, F12, HPX, KRT16, LYNX1-SLURP2, IFI44L, NFAM1, POU2AF1, MUC5AC, LYNX1,
ABCA4, IGFL2, MYO3B, UGT2B7, PLA2G4C, KLHL38, PLA1A, WFIKKN2, SP6, F5, UGT2B10, ACP3, TNFRSF10D, PGA3, CGB1, TRIM49D1, OAS2, BBLN, S100A9, DCAF8L1, TRIM49B, SIGLEC24P, OR2H1, TLL2, CGB3,
SERPINA7, IGDCC4, CSF3, IL36G, PCNA, DMRT1, UGT1A3, ICOSLG, ESPN, ALOXE3, NFKBIA, PPM1D, C2CD4B, SLC52A1, CGB2, NPY2R, OR8A1, DSC1, HTR2C, NHLH2, CR1, KLHL33, TRIM64B, FDXR, TNFRSF10B,
CILP2, GAP43, PTCHD4, ASCL1, SLC24A4, DYNLT4, TRIM49, CR1L, KLHL34, GABRG3, ISG15, KCNV1, LACTBL1, CEACAM21, ACER2, VNN1, ASTN2, DHRS9, COL17A1, UMODL1, DNAH8, NXPH2, TRIM64C, SPATA31D3, C1QL1,
CXCL1, KRT78, NLRP5, VGF, GALNT9, NPW, SERPINB3, SCN4A, HHAT, TRIM43B, EBI3, PKD1L2, MDM2, PTCRA, TYRP1, PLK3, MEGF10, MYPN, SPRR2E, DRD1, CFAP74, MUC17, CXCL6, OSTN, ZG16B,
BRINP2, SV2C, IL1R2, PSD2, TMEM271, GADL1, ACHE, RXFP1, SLPI, CACNA1S, PLA2G2F, MUC21, DUOX2, ARID3C, INKA2, IGFL4, UGT2B15, STOM, KMO, UGT2B4, HTR4, TRIM29, CATIP, SCUBE2, GAL,
PHLDA3, PKHD1L1, PDE4C, USH1G, PLA2G4E, KCNH4, DUOX1, DAZ1, SLC4A11, ZSCAN4, SUCNR1, OAS3, SLC52A2, CCDC177, NCCRP1, SEPTIN14, CACNA1G, LCE3B, BAX, CGB8, PLPPR3, GRHL3, JUNB, TMEM40, DAZ2,
DSG1, PLXNB2, CHGA, MRGPRE, TNFRSF10A, OASL, FOXE1, SFN, UGT1A4, DUOXA2, TRIAP1, SAA2, TNFRSF18, SPRR2F, SLC26A4, SERPINB12, PCDH11X, FEZ1, B3GNT6, ZCCHC18, SOCS3, FRMPD2B, CRTAC1, RRM2B, TRIM51,
EVX1, GALR2, INPP5D, AGBL1, DNAH3, TECTB, SPRR2A, IFI27L1, CXCL2, TAMALIN, USP26, LGI1, SLC14A2, ELF5, CHRNA3, TRIM51G, TMEM154, SLC6A13, GRAMD2A, PLA2G4F, ZCCHC12, EGR4, IL33, BBC3, SAA4,
TMPRSS6, IL33R, PYGM, SULT1A3, ARC, LRRC3B, ANXA10, SOCS1, PENK, CXCL3, CLDN18, NKAIN3, GAD1, SLC17A8, CYP8B1, CD28, DHRS2, SERPINB4, BEND2, PRODH, ZC3H12A, UGT3A1, SYTL5, LMX1A, QRFPR,
WNT7B, GDNF, DLK1, GCNT3, DCAF8L2, PKD1L1, TINCR, VSIG2, SPRR2G, CDH7, TAT, TEX15, SCN7A, KCNH5, SDR16C5, SULT1A2, RP1, DAZ3, SCN10A, KLHDC8A, NOS3, SCNN1B, NWD1, PTPRU, XIRP2,
SOAT2, HES2, MUC5B, GRIP2, TMDD1, DPYS, LCN2, SIGLEC1, TMPRSS4, VWCE, CYP24A1, LCE3A, SOX1, LCE3E, FFAR2, SLC43A2, SERPINB7, CBLN2, ANKRD33, ABCA13, GLS2, CYP4F22, CACNA1E, GRIN2B, SESN1,
RGSL1, PGA4, NWD2, SCN1A, SPATA31D1, PRG4, NPC1L1, HES6, HTR3B, KIAA1210, FAS, CSMD1, SHC4, ART3, HCN2, UGT2A1, CD70, DAZL, AFF3, EXOC3L4, SLC5A12, BMP3, NEFL, UNC13C, PPBP,
TNS4, REG4, TAAR6, FRMPD2, SPRR2B, TREH, CCL23, CXCL5, DAZ4, LYPD3, ORM2, IGFBP1, CADM3, GREB1, LCE3D, GPR87, SPATA18, PLXNA4, SCGB3A1, TPRG1, CGB5, UGT1A5, OPN5, GLRA2, SYTL1,
CYLC1, CCDC60, BPIFB1, TRIM49D2, SLC18A1, KCNN3, SLC6A14, TFF2, MALRD1, RPTN, RFPL4B, ATP1A2, SMOC2, FCGBP, CP, FOXN4, SPRR2D, FAM3D, KCNA2, SLC5A5, SLC36A3, ABCA12, RIN1, CCDC80, ID1,
SYNE3, EFCAB10, MMP3, PLA2G4D, SRD5A2, IFI27, MLC1, MLPH, SACK1A, SH2D2A, NIPAL4, NRAP, KCNF1, CASQ2, TNIP3, KCNU1, UGT3A2, ERN2, HTR1A, KANK3, CAPN8, DNAI3, TACR1, C1QL2, BMP10,
ASPA, BATF3, NKAIN2, RHCG, THEMIS, TRPM8, XPC, CCNA1, GLYAT, APOB, LRP2, CLEC4E, UGT2B28, INSM2, NTSR1, LCE3C, MAS1, TRIM77, C2CD4A, SIGLECL1, PCDH8, IFI27L2, AQP3, KLK12, DSG4,
PKD2L1, CGB7, TRIM67, ATP12A, ZMAT3, AEN, COL2A1, DEFB4B, ELFN1, ALPL, GRID2, SSTR5, GRIN3B, PCDH11Y, NELL1, IRF4, TMC3, CSF1, TRIM64, BAALC, LAMP3, IL24, IDO1, DEFB4A, RELN,
NUDT8, UGT1A6, SEZ6, SLC4A1, MELTF, IER5, SDK2, CSMD3, SAC3D1, DDB2, TMEM270, HAPLN1, LRP4, PGA5, TNFRSF10C, DRAXIN, PIDD1, SULT1A4, CDKN1A, BPIFA1, PHF24, GRIK3, CDKN1C, TRIM43, PADI1,
FER1L6, DUOXA1, EDA2R, ORM1, IGFL3, TAAR1, TNFRSF8, UGT2B11, VSX2, ADGB, NOS1, ALOX15, SOD2, CCL15, TNN, COL19A1, TRDN, IL7, CCK

Gene list: PMC9213768-mmc2.xlsx-Up- And Down-regulated genes-Donor 2 1
Study: PMC9213768
